# sur-6

Organism: Caenorhabditis elegans
Source: WormEnrichr library Gene Interaction Hubs BioGRID 2018
Set type: interaction partners of the named gene

Genes (12):
- bar-1 (Beta-catenin/armadillo-related protein 1)
- clk-2 (Telomere length regulation protein clk-2)
- daf-2 (Insulin-like receptor subunit beta;Protein kinase domain-containing protein;receptor protein-tyrosine kinase)
- egl-15 (Myoblast growth factor receptor egl-15;receptor protein-tyrosine kinase)
- glp-1 (glp-1/Notch intracellular domain)
- let-23 (Receptor tyrosine-protein kinase let-23;receptor protein-tyrosine kinase)
- let-60 (Ras protein let-60)
- let-756 (Protein let-756)
- sel-12 (Presenilin sel-12)
- sem-5 (Sex muscle abnormal protein 5)
- sma-6 (Serine/threonine-protein kinase receptor sma-6)
- sos-1 (Son of sevenless homolog)
